# SCF(Skp2)-mediated degradation of p27/p21

Organism: Homo sapiens
Source: Harmonizome dataset Reactome Pathways 2024
Set type: pathway
Association: protein-pathway associations from curated pathways
Measurement: association by literature curation

Genes (50):
ADRM1 CCNA1 CCNA2 CCND1 CCNE1 CCNE2 CDK2 CDK4 CDKN1A CDKN1B CKS1B CUL1 PSMA1 PSMA2 PSMA3 PSMA4 PSMA5 PSMA6 PSMA7 PSMB1 PSMB2 PSMB3 PSMB4 PSMB5 PSMB6
PSMB7 PSMC1 PSMC2 PSMC3 PSMC4 PSMC5 PSMC6 PSMD1 PSMD11 PSMD12 PSMD13 PSMD14 PSMD2 PSMD3 PSMD6 PSMD7 PSMD8 PTK6 RPS27A SEM1 SKP1 SKP2 UBA52 UBB UBC

Link: https://reactome.org/PathwayBrowser/#/R-HSA-187577
